Signature: Leukemia_Tissing07_57genes
Species: Homo sapiens
Database: GeneSigDB
Description: Table 1 Prednisolone-induced changes in gene expression in pediatric ALL After 8 hours of prednisolone exposure  57 probe sets (51 unique genes and 2 ESTs) were differentially expressed at P < .001 and FDR < 10%. Aliases between brackets. * Human genome nomenclature. † Number of up-regulated patient samples for up-regulated genes and number of down-regulated patient samples for down-regulated gene. ‡ The median fold change reflects the change in expression of genes after 8 hours of prednisolone exposure compared with culture medium exposed control cells.
Tissue: Leukemia
Study organism: Human
Platform: affy_U133A
Source paper: PMID 17218380, Table11

Genes (28):
ADORA2A BTG1 BYSL CEBPD CSNK1D CYP1A1 DUSP1 FKBP5 GABPB1 ISG20 KLF9 LDLRAD4 MRPS16 NFIL3 NMT2 NQO2 NUDT18 PFKP PLAAT4 PPCDC RNF111 RNF38 SGK1 SLC29A3 SPON2
SRGN ZBTB16 ZFP36L2
